GO term: positive regulation of DNA replication
Species: Homo sapiens
Database: Gene Ontology annotations
Description: Any process that activates or increases the frequency, rate or extent of DNA replication.
Identifier: GO:0045740
Synonyms: up regulation of DNA replication; up-regulation of DNA replication; upregulation of DNA replication
Parent terms: is a regulation of DNA replication; is a positive regulation of DNA metabolic process
Regulates: positively regulates DNA replication
Child terms with annotated genes: positive regulation of DNA-templated DNA replication (11)
Aspect: biological process
Evidence codes: IBA biological aspect of ancestor; IDA direct assay; IEA electronic annotation; IMP mutant phenotype; ISS sequence or structural similarity; TAS traceable author statement

Genes annotated directly (16):
- ATAD5 (ATPase family AAA domain containing 5): involved in, IMP PMID:23277426
- BAZ1A (bromodomain adjacent to zinc finger domain 1A): involved in, IMP PMID:12434153; IBA; IEA
- BRPF3 (bromodomain and PHD finger containing 3): involved in, IDA PMID:26620551
- CDT1 (chromatin licensing and DNA replication factor 1): involved in, IMP PMID:26842564
- CTC1 (CST telomere replication complex component 1): involved in, ISS; IBA; IEA
- DHX9 (DExH-box helicase 9): involved in, IMP PMID:24990949
- DNA2 (DNA replication helicase/nuclease 2): involved in, IDA PMID:18995831
- EGFR (epidermal growth factor receptor): involved in, IDA PMID:17115032
- EREG (epiregulin): involved in, IDA PMID:10681561; IDA PMID:9337852; ISS; IEA; 1 more
- FAF1 (Fas associated factor 1): involved in, IMP PMID:26842564
- GLI1 (GLI family zinc finger 1): involved in, IDA PMID:12165851
- GLI2 (GLI family zinc finger 2): involved in, IDA PMID:12165851
- KAT7 (lysine acetyltransferase 7): involved in, IDA PMID:26620551
- PCNA (proliferating cell nuclear antigen): involved in, IMP (has input delta DNA polymerase complex) PMID:11595739; IMP PMID:24939902
- SMARCA5 (SNF2 related chromatin remodeling ATPase 5): involved in, IMP PMID:12434153; IEA
- STN1 (STN1 subunit of CST complex): involved in, ISS; IEA

Genes annotated directly: involved in, IEA (7):
- KCTD13 (potassium channel tetramerization domain containing 13)
- CDK1 (cyclin dependent kinase 1)
- NPM2 (nucleophosmin/nucleoplasmin 2)
- TNFAIP1 (TNF alpha induced protein 1)
- CACYBP (calcyclin binding protein)
- ATF1 (activating transcription factor 1)
- UCN (urocortin)

Genes annotated directly: involved in, TAS (6):
- CDC25A (cell division cycle 25A)
- CDK2 (cyclin dependent kinase 2)
- CDKN1A (cyclin dependent kinase inhibitor 1A)
- CDKN1B (cyclin dependent kinase inhibitor 1B)
- PTK6 (protein tyrosine kinase 6)
- WEE1 (WEE1 G2 checkpoint kinase)

Complexes and other annotated entities (2):
- PCNA homotrimer: involved in, IMP PMID:24939902
- ACF chromatin remodeling complex: involved in, IMP PMID:12434153

Further genes annotated to more specific terms (11):
AGER, ATRX, CDC7, DBF4, DBF4B, E2F7, E2F8, ENDOG, INO80, SSBP1, WIZ
